Organism: Homo sapiens
Source: Rat Genome Database disease ontology annotations
Evidence codes: IAGP association of genotype and phenotype

Genes annotated directly (1):
- AR (androgen receptor): IAGP from ClinVar PMID:25741868

Disease: complete androgen insensitivity syndrome
An androgen insensitivity syndrome that is characterized by complete androgen insensitivity as the body cannot use androgens at all, having the external sex characteristics of females but no uterus.
Identifier: DOID:0080775
Synonyms: complete androgen-insensitivity syndromes
Parent terms: is a androgen insensitivity syndrome
